Phenotype: Dicarboxylic acidemia
Species: Homo sapiens
Database: Human Phenotype Ontology gene annotations
Description: The concentration of dicarboxylic acid in the blood circulation is above the upper limit of normal.
Identifier: HP:0040145
Synonyms: Elevated dicarboxylic acid concentration; Elevated dicarboxylic acid level; Elevated dicarboxylic acid level in blood; Increased dicarboxylic acid concentration; Increased dicarboxylic acid level; Increased dicarboxylic acid level in blood
Parent terms: is a Abnormal circulating dicarboxylic acid concentration; is a Acidemia
Child terms with annotated genes: Methylmalonic acidemia (15); D-2-hydroxyglutaric acidemia (2); L-2-hydroxyglutaric acidemia (1)

Genes with this phenotype in their diseases (1):
- ACSF3 (acyl-CoA synthetase family member 3): Combined malonic and methylmalonic acidemia (ORPHA:289504, very frequent)

Further genes annotated to more specific terms (17):
MMAA MMAB MMUT SUCLG1 ALDH6A1 PRDX1 L2HGDH CD320 MMACHC SUCLA2 IDH2 HCFC1 CBLIF D2HGDH LMBRD1 ABCD4 MMADHC
